microRNA set: GO0034698 response to gonadotropin stimulus
Species: Rattus norvegicus
Database: miEAA, miRWalk GO mature

microRNAs (2):
- rno-miR-124-3p
- rno-miR-29b-3p
